Organism: Homo sapiens
Source: CellMarker 2.0
Tissue: Nose
Condition: normal

Marker genes (1):
- MKI67 (marker of proliferation Ki-67): experiment (PMID 35418991)

Cell type: Lymphocyte, Nose
Cell Ontology: CL:0000542
Papers: The 19 identified clusters belonged to the following major cell subtypes as identified by signature genes (Figures 2C–M): seven T-cell clusters (CD3D+; TC1–TC6 and regulatory T cells (Treg); Figures 2C, D), two natural killer cell clusters (NCAM-1+ and KLRD1+; NK1-2; Figures 2C–F), innate lymphoid cells type 2 (IL7R+/CD3D−; ILC2; Figure 2C), B cells (CD79A+; BC; Figures 2C, G), proliferating lymphocytes (MKI67+; proLy; Figures 2C, H),. Frontiers in immunology 2022 (PMID 35418991)
